Organism: Homo sapiens
Source: Harmonizome dataset TISSUES Text-mining Tissue Protein Expression Evidence Scores
Set type: tissue
Association: protein-tissue associations from automated text-mining of biomedical literature
Measurement: association by text-mining

Genes (18):
CD151, RPS19, SLPI, DSP, CXCL2, PTGER4, CXCL1, CDH5, WT1, GUCY2C, NPR1, SELE, NPPA, ITGAM, TLR4, VWF, CCND1, AKT1

Gene set: renal glomerular cell line
